# rhombomere morphogenesis

Organism: Danio rerio
Source: Gene Ontology annotations
Aspect: biological process
Evidence codes: IMP mutant phenotype

The process in which the anatomical structure of the rhombomere is generated and organized. Rhombomeres are transverse segments of the developing rhombencephalon. Rhombomeres are lineage restricted, express different genes from one another, and adopt different developmental fates.

Genes annotated directly (1):
- hoxb1b (homeobox B1b): acts upstream of or within, IMP PMID:24902847

Further genes annotated to more specific terms (14):
hnf1ba efnb2a notch1b rfng mib1 mafba sfpq med12 hoxb1a cyp26b1 epha4a cyp26a1 egr2b spry4

Identifier: GO:0021593
Parent terms: is a anatomical structure morphogenesis; part of rhombomere development
Child terms with annotated genes: rhombomere formation (11); rhombomere 4 morphogenesis (4); rhombomere 5 morphogenesis (1); rhombomere 6 morphogenesis (1)
